regulation of dendritic spine morphogenesis
Xenopus laevis, Gene Ontology annotations

Any process that modulates the rate, frequency, or extent of dendritic spine morphogenesis, the process in which the anatomical structures of a dendritic spine are generated and organized. A dendritic spine is a protrusion from a dendrite and a specialized subcellular compartment involved in synaptic transmission.

Identifier: GO:0061001
Parent terms: is a regulation of neuron projection development; is a regulation of anatomical structure morphogenesis; is a regulation of postsynapse organization
Regulates: regulates dendritic spine morphogenesis
Child terms with annotated genes: negative regulation of dendritic spine morphogenesis (1)
Aspect: biological process
Evidence codes: ISS sequence or structural similarity

Genes annotated directly (1):
- cdk5.L (cyclin-dependent kinase 5 L homeolog): acts upstream of or within, ISS

Further genes annotated to more specific terms (1):
efna1.S
